Organism: Homo sapiens
Source: Harmonizome dataset Pathway Commons Protein-Protein Interactions
Set type: interacting protein
Association: protein-protein associations from low-throughput or high-throughput protein-protein interaction data
Measurement: association by data aggregation

Genes (15):
- AURKB (aurora kinase B)
- CSNK1G1 (casein kinase 1 gamma 1)
- CSNK1G2 (casein kinase 1 gamma 2)
- DYNC1I1 (dynein cytoplasmic 1 intermediate chain 1)
- KIF2C (kinesin family member 2C)
- MOB1A (MOB kinase activator 1A)
- PLK1 (polo like kinase 1)
- RAE1 (ribonucleic acid export 1)
- RASSF2 (Ras association domain family member 2)
- RASSF4 (Ras association domain family member 4)
- SAV1 (salvador family WW domain containing protein 1)
- STK3 (serine/threonine kinase 3)
- STK4 (serine/threonine kinase 4)
- THAP12 (THAP domain containing 12)
- TSPYL1 (TSPY like 1)

Gene list: RUNDC3B
RUN domain containing 3B.  (NCBI Entrez Gene Database, 154661)
Link: http://www.ncbi.nlm.nih.gov/gene/154661
